Pathway: Pyrrobutamine H1-Antihistamine Action
Species: Mus musculus
Database: SMPDB, Enrichment Map gene sets
Identifier: SMP0062887
Note: members projected from human orthologs

Genes (8):
Gnaq, Gnb1, Gng2, Hrh1, Itpr1, Nfkb1, Plcb1, Prkcb
